GO term: UDP-N-acetylglucosamine metabolic process
Species: Danio rerio
Database: Gene Ontology annotations
Description: The chemical reactions and pathways involving UDP-N-acetylglucosamine, a substance composed of N-acetylglucosamine, a common structural unit of oligosaccharides, in glycosidic linkage with uridine diphosphate.
Identifier: GO:0006047
Synonyms: UDP-N-acetylglucosamine metabolism
Parent terms: is a amino sugar metabolic process; is a nucleotide-sugar metabolic process
Child terms with annotated genes: UDP-N-acetylglucosamine biosynthetic process (2)
Aspect: biological process
Evidence codes: IEA electronic annotation

Genes annotated directly (1):
- gne (glucosamine (UDP-N-acetyl)-2-epimerase/N-acetylmannosamine kinase): involved in, IEA

Further genes annotated to more specific terms (2):
uap1 uap1l1
